GO term: ceramide transport
Species: Mus musculus
Database: Gene Ontology annotations
Description: The directed movement of ceramides into, out of or within a cell, or between cells, by means of some agent such as a transporter or pore. Ceramides are a class of lipid composed of sphingosine linked to a fatty acid.
Identifier: GO:0035627
Parent terms: is a lipid transport; is a nitrogen compound transport
Child terms with annotated genes: ER to Golgi ceramide transport (4); ceramide translocation (3); ceramide 1-phosphate transport (5); ganglioside GM1 transport to membrane (1)
Aspect: biological process
Evidence codes: IBA biological aspect of ancestor; IDA direct assay; IEA electronic annotation; IMP mutant phenotype; ISO sequence orthology; ISS sequence or structural similarity

Genes annotated directly (8):
- Abca13 (ATP-binding cassette, sub-family A member 13): involved in, IDA PMID:33478937; IEA
- Cptp (ceramide-1-phosphate transfer protein): involved in, IBA
- Vapa (vesicle-associated membrane protein, associated protein A): involved in, IEA; ISO
- Pltp (phospholipid transfer protein): involved in, IBA; IEA; ISO
- Gltp (glycolipid transfer protein): involved in, IBA
- Abca12 (ATP-binding cassette, sub-family A member 12): acts upstream of or within, IMP (occurs in skin) PMID:18957418 | involved in, IMP PMID:20489143; IMP PMID:24293640; IMP PMID:27551807; ISS; 2 more
- Gltpd2 (glycolipid transfer protein domain containing 2): involved in, IBA
- Osbp (oxysterol binding protein): involved in, IEA; ISO

Further genes annotated to more specific terms (8):
- Sgpp1 (sphingosine-1-phosphate phosphatase 1)
- Cert1 (ceramide transporter 1)
- Psap (prosaposin)
- Abcb1b (ATP-binding cassette, sub-family B member 1B)
- Mttp (microsomal triglyceride transfer protein)
- Abca2 (ATP-binding cassette, sub-family A member 2)
- Plekha8 (pleckstrin homology domain containing A8)
- Abcb1a (ATP-binding cassette, sub-family B member 1A)
